# peroxisome

Organism: Xenopus laevis
Source: Gene Ontology annotations
Aspect: cellular component
Evidence codes: IEA electronic annotation; ISS sequence or structural similarity; NAS non-traceable author statement

A small organelle enclosed by a single membrane, and found in most eukaryotic cells. Contains peroxidases and other enzymes involved in a variety of metabolic processes including free radical detoxification, lipid catabolism and biosynthesis, and hydrogen peroxide metabolism.

Genes annotated directly (5):
- mul1.L (mitochondrial E3 ubiquitin protein ligase 1 L homeolog): located in, ISS
- ephx2.L (epoxide hydrolase 2, cytoplasmic L homeolog): is active in, NAS PMID:24681163 | located in, IEA
- mff.L (mitochondrial fission factor L homeolog): located in, ISS; IEA
- mgat4a.L (alpha-1,3-mannosyl-glycoprotein 4-beta-N-acetylglucosaminyltransferase A L homeolog): located in, ISS
- mff.S (mitochondrial fission factor S homeolog): located in, ISS; IEA

Genes annotated directly: located in, IEA (57):
abcd3.S, acaa1.L, acad11.L, acot8.S, acox1.L, acox1.S, acox2.L, acox3.L, acoxl.L, agps.L, atm.L, crata.L, dao.L, decr2.L, dnm1l.L, dnm1l.S, ech1.L, ehhadh.S, far1.L, far1.S, gnpat.S, hacl1.L, hao2.L, hao2.S, hmgcl.S,
hsd17b4.L, kcnip4.L, lacc1.L, marf1.L, marf1.S, mlycd.S, mvk.L, nudt12.L, nudt12.S, nudt19.L, nudt7.L, pecr.S, pex1.L, pex13.L, pex14.L, pex14.S, pex19.L, pex19.S, pex3.L, phyh.L, phyh.S, rida.L, rida.S, scp2.L, smox.L,
smox.S, szt2.L, tysnd1.L, uox.L, urad.L, urah.L, urah.S

Further genes annotated to more specific terms (47):
- abcd2.L (ATP binding cassette subfamily D member 2 L homeolog)
- abcd1.S (ATP binding cassette subfamily D member 1 S homeolog)
- abcd1.L (ATP binding cassette subfamily D member 1 L homeolog)
- pex2.L (peroxisomal biogenesis factor 2 L homeolog)
- dhrs7b.L (dehydrogenase/reductase (SDR family) member 7B L homeolog)
- acbd4.L (acyl-CoA binding domain containing 4 L homeolog)
- trim37.S (tripartite motif containing 37 S homeolog)
- cat.2.S (catalase, gene 2 S homeolog)
- slc25a17.S (solute carrier family 25 member 17 S homeolog)
- cat.L (catalase, gene 1 L homeolog)
- abcd2.S (ATP binding cassette subfamily D member 2 S homeolog)
- dbi.L (diazepam binding inhibitor (GABA receptor modulator, acyl-CoA binding protein) L homeolog)
- lonp2.L (lon peptidase 2, peroxisomal L homeolog)
- hmgcr.S (3-hydroxy-3-methylglutaryl-CoA reductase S homeolog)
- trim37.L (tripartite motif containing 37 L homeolog)
- nbr1.S (neighbor of BRCA1 gene 1 S homeolog)
- prdx5.S (peroxiredoxin 5 S homeolog)
- fis1.L (fission, mitochondrial 1 L homeolog)
- pex11b.L (peroxisomal biogenesis factor 11 beta L homeolog)
- pex11g.L (peroxisomal biogenesis factor 11 gamma L homeolog)
- mpv17l.S (MPV17 mitochondrial membrane protein-like S homeolog)
- pex10.L (peroxisomal biogenesis factor 10 L homeolog)
- acbd5.L (acyl-CoA binding domain containing 5 L homeolog)
- nbr1.L (neighbor of BRCA1 gene 1 L homeolog)
- pex12.L (peroxisomal biogenesis factor 12 L homeolog)
- ddo.L (D-aspartate oxidase L homeolog)
- pex26.L (peroxisomal biogenesis factor 26 L homeolog)
- pex12.S (peroxisomal biogenesis factor 12 S homeolog)
- cat.2.L (catalase, gene 2 L homeolog)
- pex10.S (peroxisomal biogenesis factor 10 S homeolog)
- pex5.S (peroxisomal biogenesis factor 5 S homeolog)
- pex11g.S (peroxisomal biogenesis factor 11 gamma S homeolog)
- prdx5.L (peroxiredoxin 5 L homeolog)
- hmgcr.L (3-hydroxy-3-methylglutaryl-CoA reductase L homeolog)
- atad1.S (ATPase family, AAA domain containing 1 S homeolog)
- atad1.L (ATPase family, AAA domain containing 1 L homeolog)
- cat.3.L (catalase, gene 3 L homeolog)
- slc25a17.L (solute carrier family 25 member 17 L homeolog)
- syt7.L (synaptotagmin 7 L homeolog)
- acbd7.L (acyl-CoA binding domain containing 7 L homeolog)
- tmem35a.L (transmembrane protein 35 L homeolog)
- dbi.S (diazepam binding inhibitor (GABA receptor modulator, acyl-CoA binding protein) S homeolog)
- tmem135.L (transmembrane protein 135 L homeolog)
- pex16.S (peroxisomal biogenesis factor 16 S homeolog)
- cat.3.S (catalase, gene 3 S homeolog)
- pex11a.L (peroxisomal biogenesis factor 11 alpha L homeolog)
- pex11b.S (peroxisomal biogenesis factor 11 beta S homeolog)

Identifier: GO:0005777
Parent terms: is a microbody
Child terms with annotated genes: peroxisomal membrane (49); peroxisomal matrix (14)
